Relations of Homo sapiens CBX8 in curated interaction databases, through Pathway Commons

CBX8 interacts with ABLIM3 (IntAct/BioGRID) [PMID 32296183]; ALYREF (IntAct/BioGRID) [PMID 21282530]; APEX1 (BioGRID) [PMID 34079125]; ARID3A (IntAct) [PMID 27505670]; ARID3B (IntAct) [PMID 27505670]; BACH2 (IntAct/BioGRID) [PMID 32296183]; BANP (IntAct/BioGRID) [PMID 32296183]; BAZ2A (BioGRID) [PMID 26496610]; BCLAF1 (IntAct/BioGRID) [PMID 21282530]; BCOR (IntAct/BioGRID) [PMID 24981860, 27505670, 27705803]; BCORL1 (BioGRID) [PMID 24981860]; BMI1 (IntAct/DIP/BioGRID/HPRD) [PMID 10825164, 17332741, 19636380, 20543829, 20601937, 21282530 and 7 more]; BRD4 (BioGRID) [PMID 30554943]; CALCOCO2 (IntAct/BioGRID) [PMID 25416956, 32296183]; CARD10 (IntAct/BioGRID) [PMID 32296183]; CARD9 (IntAct/BioGRID) [PMID 32296183]; CBX2 (BioGRID) [PMID 24981860]; CBX3 (DIP/BioGRID) [PMID 21531907, 24981860, 34079125]; CBX4 (IntAct/BioGRID) [PMID 17332741, 22325352, 24981860, 26496610]; CBX5 (DIP) [PMID 21531907]; CBX6 (IntAct/BioGRID) [PMID 24981860, 33961781]; CBX7 (IntAct/DIP) [PMID 17332741, 20543829, 20601937]; CCDC136 (IntAct/BioGRID) [PMID 25416956, 32296183]; CCDC57 (IntAct/BioGRID) [PMID 25416956]; CDC14B (IntAct/BioGRID) [PMID 27880917].
CBX8 interacts with CENPA (BioGRID) [PMID 15009096]; CENPB (IntAct/BioGRID) [PMID 26496610]; CEP70 (IntAct/BioGRID) [PMID 32296183]; CFTR (IntAct) [PMID 36012204]; CHAMP1 (IntAct/BioGRID) [PMID 21282530]; CHST12 (IntAct/BioGRID) [PMID 26496610]; CMSS1 (IntAct/BioGRID) [PMID 26496610]; CRCP (BioGRID) [PMID 33961781]; CSNK2A1 (IntAct/BioGRID) [PMID 21282530]; CSNK2A2 (BioGRID) [PMID 24981860]; CSNK2B (IntAct/BioGRID) [PMID 21282530, 35271311]; DCAF7 (IntAct/BioGRID) [PMID 27705803]; DDX54 (IntAct/BioGRID) [PMID 26496610]; DGKZ (IntAct/BioGRID) [PMID 21282530]; DIMT1 (IntAct/BioGRID) [PMID 21282530]; DPF2 (BioGRID) [PMID 28533407]; DVL3 (IntAct/BioGRID) [PMID 32296183]; DYNC1LI1 (BioGRID) [PMID 28718761]; E2F6 (IntAct/BioGRID) [PMID 24981860, 26496610]; EED (BioGRID) [PMID 24457600]; EEF1G (IntAct/BioGRID/HPRD) [PMID 16169070]; EP300 (IntAct/BioGRID) [PMID 21282530]; ESCO1 (IntAct/BioGRID) [PMID 26496610]; ESCO2 (IntAct/BioGRID) [PMID 21282530]; ESR1 (IntAct/BioGRID) [PMID 31527615].
CBX8 interacts with ESR2 (BioGRID) [PMID 29509190]; EXOSC4 (IntAct/BioGRID) [PMID 26496610]; FBL (IntAct/BioGRID) [PMID 21282530]; FBRS (IntAct/BioGRID) [PMID 24981860, 27705803]; FBXW7 (BioGRID) [PMID 33658012]; FHL3 (IntAct/BioGRID) [PMID 32296183]; FKBP11 (BioGRID) [PMID 33961781]; FSD2 (IntAct/BioGRID) [PMID 25416956, 32296183]; FTSJ3 (IntAct/BioGRID) [PMID 26496610]; FXR1 (IntAct/BioGRID) [PMID 32296183]; GATA3 (IntAct/BioGRID) [PMID 34591612]; GIGYF1 (IntAct/BioGRID) [PMID 32296183]; GOLGA2 (IntAct/BioGRID) [PMID 25416956, 32296183]; GOLGA6L9 (IntAct/BioGRID) [PMID 32296183]; GPRASP2 (IntAct/BioGRID) [PMID 25416956, 32296183]; GRIPAP1 (IntAct/BioGRID) [PMID 32296183]; GTF3C4 (IntAct/BioGRID) [PMID 26496610]; GTPBP4 (IntAct/BioGRID) [PMID 21282530]; H1-0 (BioGRID) [PMID 35271311]; H1-10 (IntAct/BioGRID) [PMID 26496610]; H1-4 (IntAct/BioGRID) [PMID 30021884]; H1-5 (IntAct/BioGRID) [PMID 26496610, 30021884]; H2AC4 (IntAct/BioGRID) [PMID 21282530, 27248496]; H2AC8 (IntAct/BioGRID) [PMID 21282530, 27248496]; H2AJ (BioGRID) [PMID 33961781].
CBX8 interacts with H2BC1 (IntAct/BioGRID) [PMID 21282530]; H2BC10 (IntAct/BioGRID) [PMID 25281560, 34079125]; H2BC12 (IntAct) [PMID 26496610]; H2BC12L (BioGRID) [PMID 26496610]; H2BC21 (BioGRID) [PMID 35271311]; H2BC3 (IntAct) [PMID 21282530]; H2BC4 (IntAct/BioGRID) [PMID 25281560, 34079125]; H2BC6 (IntAct/BioGRID) [PMID 25281560, 34079125]; H2BC7 (IntAct/BioGRID) [PMID 25281560, 34079125]; H2BC8 (IntAct/BioGRID) [PMID 25281560, 34079125]; H3-3A (IntAct/DIP/BioGRID) [PMID 18927235, 36089195]; H3-3B (IntAct/DIP/BioGRID) [PMID 18927235, 36089195]; H3-4 (BioGRID) [PMID 20850016, 21047797]; H3C1 (IntAct/DIP/BioGRID) [PMID 18927235, 36089195]; H3C10 (IntAct/DIP/BioGRID) [PMID 18927235, 36089195]; H3C11 (IntAct/DIP/BioGRID) [PMID 18927235, 36089195]; H3C12 (IntAct/DIP/BioGRID) [PMID 18927235, 36089195]; H3C13 (IntAct/DIP/BioGRID) [PMID 18927235]; H3C14 (IntAct/DIP/BioGRID) [PMID 18927235]; H3C15 (IntAct/DIP/BioGRID) [PMID 18927235]; H3C2 (IntAct/DIP/BioGRID) [PMID 18927235, 36089195]; H3C3 (IntAct/DIP/BioGRID) [PMID 18927235, 36089195]; H3C4 (IntAct/DIP/BioGRID) [PMID 18927235, 36089195]; H3C6 (IntAct/DIP/BioGRID) [PMID 18927235, 36089195]; H3C7 (IntAct/DIP/BioGRID) [PMID 18927235, 36089195].
CBX8 interacts with H3C8 (IntAct/DIP/BioGRID) [PMID 18927235, 36089195]; H4C1 (IntAct/DIP/BioGRID) [PMID 21282530, 21531907, 30804502]; H4C11 (IntAct/DIP/BioGRID) [PMID 21282530, 21531907, 30804502]; H4C12 (IntAct/DIP/BioGRID) [PMID 21282530, 21531907, 30804502]; H4C13 (IntAct/DIP/BioGRID) [PMID 21282530, 21531907, 30804502]; H4C14 (IntAct/DIP/BioGRID) [PMID 21282530, 21531907, 30804502]; H4C15 (IntAct/DIP/BioGRID) [PMID 21282530, 21531907, 30804502]; H4C16 (IntAct/DIP/BioGRID) [PMID 21282530, 21531907, 30804502]; H4C2 (IntAct/DIP/BioGRID) [PMID 21282530, 21531907, 30804502]; H4C3 (IntAct/DIP/BioGRID) [PMID 21282530, 21531907, 30804502]; H4C4 (IntAct/DIP/BioGRID) [PMID 21282530, 21531907, 30804502]; H4C5 (IntAct/DIP/BioGRID) [PMID 21282530, 21531907, 30804502]; H4C6 (IntAct/DIP/BioGRID) [PMID 21282530, 21531907, 30804502]; H4C8 (IntAct/DIP/BioGRID) [PMID 21282530, 21531907, 30804502]; H4C9 (IntAct/DIP/BioGRID) [PMID 21282530, 21531907, 30804502]; HAP1 (IntAct/BioGRID/HPRD) [PMID 16169070]; HDAC1 (DIP) [PMID 21531907]; HDAC2 (DIP) [PMID 21531907]; HDLBP (BioGRID) [PMID 36244648]; HLF (IntAct) [PMID 21282530]; HMBOX1 (IntAct/BioGRID) [PMID 25416956, 32296183]; HMGN5 (IntAct/BioGRID) [PMID 21282530, 35271311]; HNRNPU (IntAct/BioGRID) [PMID 26496610]; HOMEZ (BioGRID) [PMID 32296183]; HOOK2 (IntAct/BioGRID) [PMID 32296183].
CBX8 interacts with HSF2BP (IntAct/BioGRID) [PMID 32296183]; ICE1 (IntAct/BioGRID) [PMID 26496610]; IGF2BP1 (IntAct/BioGRID) [PMID 21282530]; IGF2BP2 (IntAct/BioGRID) [PMID 21282530]; IGF2BP3 (IntAct/BioGRID) [PMID 21282530]; IKZF1 (IntAct/BioGRID) [PMID 25416956, 32296183]; ILF2 (IntAct/BioGRID) [PMID 21282530]; ILF3 (IntAct/BioGRID) [PMID 21282530]; IRF4 (IntAct) [PMID 27505670]; JADE2 (IntAct/BioGRID) [PMID 32296183]; JAKMIP1 (IntAct/BioGRID) [PMID 32296183]; JUN (IntAct) [PMID 25609649]; KANK2 (IntAct/BioGRID) [PMID 32296183]; KAT5 (IntAct/BioGRID/HPRD) [PMID 16169070, 22094252]; KAT7 (IntAct/BioGRID/HPRD) [PMID 16169070]; KCTD9 (IntAct/BioGRID) [PMID 25416956, 32296183]; KDM2B (IntAct/BioGRID) [PMID 24981860, 27705803]; KIF14 (BioGRID) [PMID 31586073]; KIF20B (IntAct/BioGRID) [PMID 21282530]; KIFC3 (IntAct/BioGRID) [PMID 25416956, 32296183]; KMT2A (IntAct/BioGRID) [PMID 22094252]; KRI1 (IntAct/BioGRID) [PMID 21282530]; KRR1 (IntAct/BioGRID) [PMID 21282530]; KRT31 (IntAct/BioGRID) [PMID 32296183]; KRT34 (IntAct/BioGRID) [PMID 32296183].
CBX8 interacts with KRT40 (IntAct/BioGRID) [PMID 25416956, 32296183]; LCOR (IntAct/BioGRID) [PMID 26496610]; LIG3 (IntAct/BioGRID) [PMID 21282530]; LSM2 (IntAct/BioGRID) [PMID 32296183]; LTV1 (IntAct/BioGRID) [PMID 21282530]; LZTS2 (IntAct/BioGRID) [PMID 25416956, 32296183]; MACROH2A1 (BioGRID) [PMID 28242625]; MB21D2 (IntAct/BioGRID) [PMID 32296183]; MCC (IntAct/BioGRID) [PMID 32296183]; MDFI (IntAct/BioGRID) [PMID 32296183]; MGA (BioGRID) [PMID 24981860]; MID2 (IntAct/BioGRID) [PMID 25416956, 32296183]; MLLT1 (BIND/BioGRID/HPRD) [PMID 11313972, 15856011, 20431927]; MLLT3 (IntAct/DIP/HPRD) [PMID 11313972, 22094252, 23260655]; MOV10 (IntAct/DIP/BioGRID) [PMID 20543829, 21282530]; MTUS2 (IntAct/BioGRID) [PMID 25416956, 32296183]; MYC (BioGRID) [PMID 35013218]; MYCN (BioGRID) [PMID 35013218]; NAB2 (IntAct/BioGRID) [PMID 32296183]; NBN (IntAct/BioGRID) [PMID 21282530]; NCL (IntAct/BioGRID) [PMID 21282530]; NEUROG1 (BioGRID) [PMID 26496610]; NFIL3 (IntAct/BioGRID) [PMID 21282530]; NIFK (IntAct/BioGRID) [PMID 21282530]; NLE1 (BioGRID) [PMID 37689310].
CBX8 interacts with NOP2 (IntAct/BioGRID) [PMID 21282530]; NPM1 (IntAct/BioGRID) [PMID 21282530]; NUMA1 (IntAct/BioGRID) [PMID 26496610, 35271311]; NUP43 (BioGRID) [PMID 37689310]; OCRL (IntAct) [PMID 25107275]; OGA (IntAct/BioGRID) [PMID 21282530]; PARP1 (BioGRID) [PMID 34079125, 35271311]; PAXIP1 (BioGRID) [PMID 22990118]; PCGF1 (IntAct/BioGRID) [PMID 21282530, 24981860, 26687479, 27505670, 27705803, 33961781]; PCGF2 (IntAct/DIP/BioGRID) [PMID 17936708, 19636380, 20543829, 20601937, 21282530, 22325352 and 5 more]; PCGF3 (IntAct/BioGRID) [PMID 21282530, 24981860, 27705803]; PCGF5 (IntAct/BioGRID) [PMID 21282530, 24981860, 26496610, 27705803]; PCGF6 (IntAct/BioGRID) [PMID 21282530, 24981860, 27705803, 28514442, 33961781]; PDCD11 (IntAct/BioGRID) [PMID 21282530]; PHACTR1 (IntAct/BioGRID) [PMID 32296183]; PHC1 (IntAct/BioGRID) [PMID 17332741, 22325352, 24981860, 26496610, 27705803, 28514442 and 1 more]; PHC2 (IntAct/BioGRID) [PMID 17332741, 19636380, 21282530, 22325352, 24981860, 25416956 and 2 more]; PHC3 (IntAct/BioGRID) [PMID 22325352, 24981860, 26496610, 27705803]; PIBF1 (BioGRID) [PMID 32296183]; PICK1 (IntAct/BioGRID) [PMID 32296183]; PIH1D2 (IntAct/BioGRID) [PMID 32296183]; PLEKHF2 (IntAct/BioGRID) [PMID 32296183]; PNMA1 (IntAct/BioGRID) [PMID 32296183]; PNMA2 (IntAct/BioGRID) [PMID 25416956, 32296183]; POLR1C (IntAct/BioGRID) [PMID 32296183].
CBX8 interacts with PPAN (IntAct/BioGRID) [PMID 21282530]; PRDM6 (IntAct/BioGRID) [PMID 32296183]; PRKAR1B (IntAct/BioGRID) [PMID 32296183]; PSMB7 (IntAct/BioGRID) [PMID 26496610]; PUM3 (IntAct) [PMID 21282530]; RACK1 (IntAct/BioGRID) [PMID 21282530]; RAF1 (BioGRID) [PMID 36244648]; RARA (BioGRID) [PMID 21282530]; RASSF3 (IntAct/BioGRID) [PMID 32296183]; RING1 (IntAct/DIP/BioGRID/HPRD) [PMID 10825164, 20543829, 20601937, 21282530, 24981860, 25416956 and 3 more]; RNF2 (IntAct/DIP/BioGRID) [PMID 17332741, 18927235, 19636380, 20543829, 21282530, 22325352 and 4 more]; RPGRIP1 (IntAct/BioGRID) [PMID 25416956]; RPL10 (IntAct/BioGRID) [PMID 26496610]; RPL18A (IntAct/BioGRID) [PMID 26496610]; RPL22 (IntAct/BioGRID) [PMID 26496610]; RPL36 (BioGRID) [PMID 24981860]; RPL7A (BioGRID) [PMID 24981860]; RPS12 (IntAct/BioGRID) [PMID 26496610]; RPS14 (IntAct/BioGRID) [PMID 26496610]; RPS20 (IntAct/BioGRID) [PMID 26496610]; RPS3A (IntAct/BioGRID) [PMID 26496610]; RPS4Y1 (BioGRID) [PMID 24981860]; RPS6 (IntAct/BioGRID) [PMID 26496610]; RPS8 (IntAct/BioGRID) [PMID 26496610]; RSL1D1 (IntAct/BioGRID) [PMID 26496610].
CBX8 interacts with RYBP (BioGRID) [PMID 24981860, 34316702]; SCMH1 (IntAct/BioGRID) [PMID 24981860]; SCML1 (IntAct/BioGRID) [PMID 27705803]; SCML2 (IntAct/BioGRID) [PMID 26496610]; SESTD1 (IntAct/BioGRID) [PMID 32296183]; SETD2 (IntAct/BioGRID) [PMID 21282530]; SETDB1 (IntAct/BioGRID/HPRD) [PMID 16169070]; SFTPC (IntAct/BioGRID) [PMID 28514442, 33961781]; SKP1 (IntAct/BioGRID) [PMID 24981860, 27705803]; SNRNP27 (BioGRID) [PMID 26496610]; SNRNP40 (BioGRID) [PMID 37689310]; SOX5 (IntAct/BioGRID) [PMID 25416956]; SPAG9 (IntAct/BioGRID) [PMID 21282530]; SPRTN (BioGRID) [PMID 33567341]; STAU1 (IntAct/BioGRID) [PMID 21282530]; SUZ12 (BioGRID) [PMID 24457600]; TAX1BP1 (IntAct/BioGRID) [PMID 32296183]; TBP (IntAct) [PMID 20601937]; TEPSIN (IntAct/BioGRID) [PMID 32296183]; TERF2IP (BioGRID) [PMID 34079125]; TFCP2 (IntAct/BioGRID) [PMID 25416956, 32296183]; TFIP11 (IntAct/BioGRID) [PMID 32296183]; TOP1 (BioGRID) [PMID 35271311]; TRAF2 (IntAct/BioGRID) [PMID 25416956, 32296183]; TRIB3 (IntAct/BioGRID) [PMID 32296183].
CBX8 interacts with TRIM23 (IntAct/BioGRID) [PMID 32296183]; TRIM24 (IntAct/DIP) [PMID 21531907]; TRIM27 (IntAct/BioGRID) [PMID 32296183]; TRIM28 (DIP) [PMID 21531907]; TRIM33 (IntAct/DIP) [PMID 20603019, 21531907]; TRIM54 (IntAct/BioGRID) [PMID 32296183]; TSC22D4 (IntAct/BioGRID) [PMID 32296183]; TSGA10 (IntAct/BioGRID) [PMID 25416956]; TSR1 (IntAct/BioGRID) [PMID 21282530]; TTC23 (IntAct/BioGRID) [PMID 32296183]; TXNIP (BioGRID) [PMID 31669268]; UBR1 (IntAct/BioGRID) [PMID 21282530]; UNC119 (IntAct/BioGRID/HPRD) [PMID 16169070]; USH1G (IntAct/BioGRID) [PMID 32296183]; USP11 (IntAct/BioGRID) [PMID 20601937]; USP7 (IntAct/BioGRID) [PMID 20601937]; VIM (IntAct/BioGRID) [PMID 32296183]; WDR5 (BioGRID) [PMID 33022573]; YAF2 (BioGRID) [PMID 24981860]; YBX1 (IntAct/BioGRID) [PMID 21282530]; YBX3 (IntAct/BioGRID) [PMID 21282530]; YTHDC2 (IntAct/BioGRID) [PMID 21282530]; ZBTB14 (IntAct/BioGRID) [PMID 25416956, 32296183]; ZBTB8A (IntAct/BioGRID) [PMID 32296183]; ZBTB9 (IntAct/BioGRID) [PMID 32296183].
CBX8 interacts with ZC3HAV1 (IntAct/BioGRID) [PMID 26496610]; ZCCHC3 (IntAct/BioGRID) [PMID 21282530]; ZFR (IntAct/BioGRID) [PMID 21282530]; ZNF185 (IntAct/BioGRID) [PMID 32296183]; ZNF330 (BioGRID) [PMID 34079125]; ZNF717 (IntAct/BioGRID) [PMID 21282530]; ZRANB1 (IntAct/BioGRID) [PMID 32296183, 35944360].
CBX8 is in a complex with AFF1 (CORUM) [PMID 15856011]; BMI1 (IntAct/CORUM) [PMID 12167701, 14681455, 15009096, 28087428, 33202645, 34009336 and 2 more]; CBX2 (CORUM) [PMID 12167701]; CBX3 (CORUM) [PMID 15009096]; CBX4 (CORUM) [PMID 12167701]; CENPA (CORUM) [PMID 15009096]; CENPB (CORUM) [PMID 15009096]; CENPC (CORUM) [PMID 15009096]; CENPH (CORUM) [PMID 15009096]; CENPI (CORUM) [PMID 15009096]; CENPK (CORUM) [PMID 15009096]; CENPL (CORUM) [PMID 15009096]; CENPM (CORUM) [PMID 15009096]; CENPO (CORUM) [PMID 15009096]; CENPU (CORUM) [PMID 15009096]; COBLL1 (CORUM) [PMID 15009096]; CUL4A (CORUM) [PMID 15009096]; DDB1 (CORUM) [PMID 15009096]; DHX38 (CORUM) [PMID 15009096]; FBL (CORUM) [PMID 15009096]; HSPA1A (CORUM) [PMID 12167701]; HSPA5 (CORUM) [PMID 15009096]; HSPA8 (CORUM) [PMID 15009096]; KIF23 (CORUM) [PMID 15009096]; MLLT1 (CORUM) [PMID 15856011].
CBX8 is in a complex with NUP93 (CORUM) [PMID 15009096]; PCGF2 (IntAct) [PMID 14681455, 28087428, 33202645, 34009336, 34592789, 34680880]; PHC1 (IntAct/CORUM) [PMID 12167701, 14681455, 28087428, 33202645, 34009336, 34592789 and 1 more]; PHC2 (IntAct/CORUM) [PMID 12167701, 14681455, 28087428, 33202645, 34009336, 34592789 and 1 more]; PHC3 (IntAct/CORUM) [PMID 12167701, 14681455, 28087428, 33202645, 34009336, 34592789 and 1 more]; PLPPR3 (CORUM) [PMID 15009096]; RACGAP1 (CORUM) [PMID 15009096]; RING1 (IntAct/CORUM) [PMID 12167701, 14681455, 15009096, 28087428, 33202645, 34009336 and 2 more]; RNF2 (IntAct/CORUM) [PMID 12167701, 14681455, 15009096, 28087428, 33202645, 34009336 and 2 more]; RSF1 (CORUM) [PMID 15009096]; SCMH1 (CORUM) [PMID 12167701]; SHCBP1 (CORUM) [PMID 15009096]; SMARCA5 (CORUM) [PMID 12167701, 15009096]; SRRT (CORUM) [PMID 15009096]; SSRP1 (CORUM) [PMID 15009096]; SUPT16H (CORUM) [PMID 15009096]; VIRMA (CORUM) [PMID 15009096]; WDR11 (CORUM) [PMID 15009096]; WTAP (CORUM) [PMID 15009096]; YY1 (CORUM) [PMID 12167701]; ZC3H13 (CORUM) [PMID 15009096]; ZFP91 (CORUM) [PMID 15009096].